response to lead ion
Escherichia coli K-12, Gene Ontology annotations

Any process that results in a change in state or activity of a cell or an organism (in terms of movement, secretion, enzyme production, gene expression, etc.) as a result of a lead ion stimulus.

Identifier: GO:0010288
Parent terms: is a response to metal ion
Child terms with annotated genes: cellular response to lead ion (1)
Aspect: biological process
Evidence codes: IEP expression pattern

Genes annotated directly (1):
- zntA (Zn(2(+))/Cd(2(+))/Pb(2(+)) exporting P-type ATPase): acts upstream of or within, IEP PMID:9830000

Further genes annotated to more specific terms (1):
zraS
